Disease: Eczema
Species: Homo sapiens
Database: DisGeNET, curated associations
UMLS: C0013595
Class: Disease or Syndrome

Associated genes (4):
- FLG (filaggrin): score 0.70; CTD, GENOMICS_ENGLAND; 2 papers
- IL6R (interleukin 6 receptor): score 0.42; GENOMICS_ENGLAND; 1 papers
- CD14 (CD14 molecule): score 0.39; CTD; 1 papers
- IL6ST (interleukin 6 cytokine family signal transducer): score 0.31; GENOMICS_ENGLAND; 1 papers
